purinergic nucleotide receptor signaling pathway
Mus musculus, Gene Ontology annotations

The series of molecular signals initiated by an extracellular purine nucleotide binding to its receptor, and ending with the regulation of a downstream cellular process, e.g. transcription.

Identifier: GO:0035590
Synonyms: purinergic nucleotide receptor signalling pathway
Parent terms: is a cell surface receptor signaling pathway
Child terms with annotated genes: G protein-coupled purinergic receptor signaling pathway (9); G protein-coupled purinergic nucleotide receptor signaling pathway (12)
Aspect: biological process
Evidence codes: IEA electronic annotation; IMP mutant phenotype; ISO sequence orthology

Genes annotated directly (3):
- Ano6 (anoctamin 6): involved in, IMP PMID:25651887; IEA; ISO
- P2rx4 (purinergic receptor P2X, ligand-gated ion channel 4): involved in, ISO
- P2rx7 (purinergic receptor P2X, ligand-gated ion channel, 7): involved in, IEA; ISO

Genes annotated directly: involved in, IEA (6):
P2rx6, P2rx3, Hcar2, P2rx1, P2rx2, P2rx5

Further genes annotated to more specific terms (18):
Adcy5 Adora1 Adora2a Adora2b Adora3 Gnai2 Gpr171 Gpr34 Gpr87 Oxgr1 P2ry1 P2ry12 P2ry13 P2ry14 P2ry2 P2ry4 P2ry6 Ptafr
